# PMC4149353-pone.0102909.s002.xlsx-S Nigra PD UP-Symbol

Organism: Homo sapiens
Source: Enrichr library Rummagene signatures
Set type: gene sets mined from supplementary tables of open-access papers
Resource: https://rummagene.com/

Labelled up (1129):
NLGN4X, ZCCHC8, ABHD16A, FLCN, ZNF558, SAMD1, LRRC8D, GUSB, DGKD, FMNL2, PLXND1, CLK2, DDIT4L, RBM10, MAG, MBD3, DDIT4, PPP4R2, HACD4, RCE1, IFITM2, HPN, LRRN1, TAF1D, TRIM47,
LAMP1, TJAP1, PHACTR1, SPACA6, TRIM41, SLC29A3, CRTAM, KDM5D, FAM167B, NEUROD1, TARDBP, RPLP2, TSPAN5, SNRPA, ARHGEF18, SLC5A11, PREX1, TNFRSF1A, KRCC1, ZMYND8, HNRNPU, MITD1, WHRN, PSMB8, OGT,
PGS1, LENG8, GGA3, NDRG1, ZC3H12C, HAPLN2, TYK2, MAFF, POLR2H, SNX9, KCNE4, FBXO32, BCAT2, ZXDC, ADARB2, MAN2A1, CDKN1C, DNAJA1, CEPT1, HOOK2, TENT4B, BMP7, SHANK3, ACSL1, CDC25B,
LAYN, DPAGT1, CYB561A3, PTAR1, ZNF521, LCOR, RNF24, EHMT1, DVL1, DDX3Y, NKX2-2, GBP1, TRIP10, CXXC1, KCNMB4, KANK1, ZNF410, ABHD6, AUP1, RESF1, DPF2, NRIP2, H4C2, DDX39A, MARK2,
ADM, MTCL3, TAFA4, UXT, TRIM68, OSGIN1, PRPF31, MKNK2, RPS4X, HSD11B1, EIF1AY, ARAF, ROM1, ATG4C, MICALL2, ZNF358, EPHX1, P2RX7, LY96, UBXN2A, GARRE1, PPP2R5A, CHDH, PIDD1, CDC14B,
TSPAN14, RASGRP3, ZBTB40, EPN2, COBL, FZD7, SLC35F3, ANKRD40, STK38, PRKY, EMP3, MICB, SAP30L, SLC25A39, KIFC3, LHPP, MT3, UBALD2, RPL28, AKAP8L, MOSPD2, TRMT1, PRELID3A, PHF21A, IFRD1,
RBM14-RBM4, LPIN1, TOP1, ILKAP, AAAS, TUT4, SLC44A1, ZNF605, NCAM1, SPOUT1, SETD2, CLK1, CTSA, OTUD1, ARGLU1, MORC2, SLC39A11, ADAT1, TBC1D17, NPTXR, PDK4, PLXDC2, LSS, UCN, HSD17B1,
PRADC1, LGALS3BP, FAHD2B, TSHZ1, GNG11, APBA2, H2BC5, CARHSP1, TSPO, MTSS2, NQO1, ADAMTS1, C2CD2, SAT2, TENT4A, NR1D2, USP3, CRYGS, PNPT1, RBM6, PNISR, APOD, H1-2, ZFP14, PLEKHH2,
PLD1, ST6GALNAC3, IFIH1, HNRNPA2B1, RFLNB, TCF7L2, MIB2, MPST, COLGALT1, PNPLA6, TMCC2, SORT1, STYXL1, ZDHHC22, PLXNB1, AARS1, GAS2L1, ACAP3, LZTS2, COL18A1, KCTD11, COLEC11, SIRT7, MRAS, SNRNP48,
SMG5, IFIT1, MAP4, TANC1, RFNG, RNF135, PTBP1, SLCO4A1, KIF13B, TMEM184B, CXCR4, EIF1AX, PLPP2, BANP, GPNMB, PLEKHB1, CBR1, ZNF324B, EEF1D, LRP5, RALBP1, P4HA1, HTATIP2, RBM4B, FCHO1,
ADCY8, MAF1, FCGBP, SYNDIG1, NFIB, AHSA1, CCNA2, SHROOM1, RAF1, TSPAN8, FBXL6, ADPRS, RUFY1, RAB11FIP4, S100A4, KPTN, TNS1, PCDH20, CNKSR3, SPR, ZFTRAF1, MAP6D1, XPO1, ZNF395, IFIT1B,
BLTP2, JADE3, TRO, DCXR, CCDC7, KEAP1, LPCAT1, ZIC1, PCED1A, AKR1C3, GPS2, TMCC1, SRSF7, RNF166, TIMP1, MTRR, OR7A17, SELENOP, CRAMP1, TRAF2, SELENON, LIME1, PPM1M, EDIL3, MCRIP2,
SYN3, FOXO1, TNFRSF10C, PHF10, GTF2A1, ATP13A1, LRRC1, SCRIB, CRTAC1, NAPEPLD, TGFB3, PCGF1, SOX8, SEC31B, PLCXD1, TRMT13, TXLNA, LSM10, ECSIT, STX4, POGZ, ABCA2, ADAP1, TMEM94, KDM4C,
DMPK, MAFG, KCNJ2, EVI2A, WASF2, DNA2, ZC3H11A, SLC6A8, ARHGAP17, ZNF202, SMG9, H1-10, PDIA2, AOPEP, CTDSPL, IGFBP5, PAX6, FAHD2A, ITGB5, JAKMIP3, PALLD, FZD9, MLIP, CDR2L, MAP3K11,
HTRA1, NPC1, GBP2, MOB2, KCTD17, RILPL1, BAG3, HEBP1, FRAT1, DENND4B, MT1X, NLGN4Y, ANAPC4, RTN4RL1, RBM26, SYNJ2, CCDC117, PTOV1, DUSP1, PSRC1, CNOT11, TIAM1, H4C1, TMEM205, PRKX,
NGFR, CDK2AP2, PIK3R2, STAB1, CDK5RAP3, SCARB1, QDPR, EI24, TMEM243, PEX6, IPO13, TTC17, CENPB, SIAH2, NFAT5, RBM14, PILRB, ZC3H11B, HPS5, GTPBP6, DMBT1, DNAJB2, FAM171A1, SS18L2, TPST2,
TPPP, NME3, VSIG4, SHOX2, CDH19, ZIC3, TNFRSF10A, RNASET2, PRIM1, CDK10, WSCD1, CAPN2, SERPINA5, TLN1, SRARP, NUMA1, GADD45G, ECHDC3, SERTAD4, FOXO4, SIRAL2, METTL17, PTPN4, PLAAT3, IVNS1ABP,
SRRM2, CCNG2, CASC3, LRP4, RBM17, ZNF32, TNFRSF10B, TDRD6, SH2B1, RACGAP1, SPRY2, RASSF8, COL5A3, ARAP1, HSPB2, SOWAHA, SAFB2, CELSR2, ZNF248, FKBP5, GNG7, HSPA1A, NR1H2, NFATC3, SLITRK2,
MCM7, MECOM, BDH2, ZNF281, H4C3, PRPS2, ACADVL, MICAL3, TBL1XR1, RNASEH2C, H4C5, OMA1, LYPLA2, POPDC3, NEO1, JUP, H4C13, SOX10, CHTF8, FBXW4, IFFO2, GREM1, STARD10, CAPN15, MICA,
NACC2, CRY1, ZNF471, ZCCHC14, METTL16, ADA, RPS6, IL10RA, H4C12, MYO1E, TIE1, SVIP, NR3C2, CNDP1, PTGES3, ADIPOR2, MBOAT1, FOXC1, KLHL24, DNM2, RMC1, TPRA1, GCHFR, AIP, BCL6,
PHC2, PIP5K1C, CNPPD1, TMEM119, AKR1C1, BOLA1, CYTH2, MGAT5B, MICAL1, CDKN2C, MAP3K3, ZFR, GPR108, MAT2A, CPNE1, SUPT20H, KLHL21, MIF, ODAD3, PPP1R16A, PLA2G4C, CHORDC1, COL16A1, NOL8, PHGDH,
ZNF768, MVB12B, ARHGAP9, TLR5, CHST10, ZFYVE19, EMSY, MLKL, ZBTB16, LAMP2, C1QB, SNTA1, UQCC3, TRIM56, TRAF6, ELOF1, SIVA1, UAP1L1, APBA3, NAA25, TESK2, SPECC1L, HEXD, TPRN, PIEZO1,
PDLIM1, MS4A14, CHD7, RALY, SPOCK1, TAFA5, CFH, ASPNAT, MYO1D, KIT, ABL1, PODXL, HK2, BST2, DHCR24, ZDHHC14, METTL23, JMJD6, PEDS1, CYP2J2, SATB2, RHOBTB1, SESN1, TTLL7, DCLRE1C,
CERS4, H4C15, LRP10, JAK1, EIF5A, SELENOO, STARD7, CAD, MUS81, BACE2, BRI3, PHF20, GEM, REXO4, UGT8, COLGALT2, CKLF, PPID, CRELD1, TASOR, AEBP1, MLLT6, VASH1, MYO9A, TMEM63A,
CLIP2, RPL36, CENPV, ARHGAP45, SLC6A12, NUDT9, PPP2R3B, PCID2, MINDY1, USP9Y, DDB2, CBS, INSR, IP6K3, CDC42BPA, HOMER3, WDR6, JTB, CPQ, ZSWIM8, CYP27A1, FKBP4, LDLRAP1, KLF15, SLC31A2,
RASD1, CEMIP2, TPD52L2, CTSD, RAPGEF5, TNKS2, PPM1K, RTF2, WDR13, JADE2, CBX7, DVL2, S100A6, RAP1A, PTDSS2, SNRNP70, SEC24C, FBXL7, BRD2, BRICD5, ZBTB48, INPP1, EEIG1, PAN2, CDC14C,
PPP1R3E, SF3B2, TF, ZBTB1, FAM234A, MTG1, GABRD, SDAD1, PCBD1, LAMTOR4, NOSIP, IFT20, EFHD1, CXCL16, PRUNE2, TECPR2, MID1IP1, KCNK12, CARS2, YPEL3, C1QA, TRIR, DDX11, PIP4K2A, KLHL2,
KHDC4, IRF3, CLK4, TRIM28, TBC1D2B, ANAPC16, DNMT1, DERPC, VARS2, SLC26A9, NCKAP5L, LAT2, MTMR10, GAS2, HMOX1, MRPS5, SPP1, PDE4DIP, KLF2, LZIC, H4C16, PDE1C, CCT3, CAT, DEPP1,
DDX12P, ZBTB34, TRIM2, NMRK1, ATM, HHATL, DOHH, NASP, CCDC167, ZNF488, TMEM165, GAREM2, GPR62, AGAP1, SYNGR2, THAP2, H4C6, CHD4, ARL2, PLXNB3, CCDC124, THRB, NPTX2, PEDS1-UBE2V1, HBP1,
RCC2, MXD4, ERGIC2, CCNB1IP1, ABCC5, NFIC, CAPN3, TYRO3, ZNF692, CHN2, RGS7BP, ZHX2, RTTN, ZNF420, UBTF, TLE2, KAT2A, MSL2, PRIMA1, RGL2, IFITM1, NUDC, PIR, SNX33, PCDH9,
DDX21, GTF3A, LEMD2, SIRT2, SRRT, ESCO1, FMO5, BCO2, CCNL2, METRNL, MORC3, VAMP8, KCNK1, FSTL3, SPNS2, APLP1, ABTB1, H4C4, RAB9A, STC2, DGAT1, SPTLC2, CEBPD, USP31, PIEZO2,
RBCK1, NPC2, PPFIA4, POGLUT1, DIPK1A, KIZ, FTL, ABCC10, ANKRD11, AKR1C2, RGS1, IFITM3, TCF12, PLCL1, CD9, GTF3C5, SERPINA3, ZFC3H1, PLEKHM2, SLC5A6, CCP110, C1QC, LRP2, SCAMP2, PISD,
LEAP2, LTBP3, FLNA, SCN1B, ZNF638, STMN4, INTS11, LSMEM1, PHLPP1, PKP4, SOX12, GPAM, TUBGCP6, SRGAP2, FA2H, HSPH1, ICAM2, KLK6, CHST5, CNTN3, MIEN1, S100A8, GPR17, CENPT, ENPP6,
RAB24, AP1G2, LIPA, CRYAB, THEMIS2, PAQR8, CIZ1, DVL1P1, SLC25A29, LGALS3, HSPA1B, GAB1, SH3BP4, SMARCD2, RALGDS, SLC4A2, PLOD1, PYGO2, CERS1, H2BC13, SBF1, ARHGAP21, BANF1, PVALB, MGLL,
COX19, HIGD1B, AASDH, H4C8, MTURN, MSL1, POGK, MRPL34, RELA, MAP4K4, DDRGK1, GPIHBP1, UNC5B, STK35, CERS2, CAMTA2, PALD1, RSKR, DDX11L8, PDIA4, GBP3, PEX5L, SIPA1, PNMT, PICK1,
TNIP2, KIF1C, TMEM219, MYO9B, ATRX, MRPS6, ASH1L, LSM2, SAC3D1, RAMP1, FAT2, PC, SASS6, C3, ZIC2, COASY, RORA, FAM222A, CSPG4, SLC24A2, METTL25B, HDAC7, DDX23, UTY, AXIN1,
PPFIBP2, FAP, ADORA2A, KLF13, ENTR1, IQGAP1, KIAA0930, SGK1, PTPN3, GLTP, VKORC1, SERPINB6, PWP2, CP, HAUS4, BTNL9, NR2F1, QTRT1, IL17RB, RHBDF2, STIP1, KCNJ10, BRD7, LAMB2, DONSON,
SLC25A48, AZGP1, SERPINH1, VPS13C, NUP85, CHI3L1, RASSF2, PTPRK, SEMA6A, ELF2, COL9A1, SMTN, DDX17, WRAP73, CRTC3, RAPGEF3, TMPRSS5, MAPT, HNRNPH3, BEST1, SUN2, HSPA2, NECAP2, MT4, HDAC1,
MAP4K2, PACS2, ANGPT2, NADSYN1, SYTL4, DNAJB1, USP21, TMC6, LUC7L3, ANKRD10, FAM107A, SIRPA, RTKN, FAM50A, LAMA5, MAP4K5, HSPA1L, KLKB1, MAP2K2, GPRC5B, MOB3B, SLC38A2, PELI1, CPNE2, ARHGEF10,
TLK2, MYOT, RGCC, SLX4IP, PAPOLA, TEX264, FCSK, UNG, IFT172, NCAPD2, CLMN, SHC4, H1-0, IRF7, VEGFB, ARRDC2, SETD1A, PLA1A, H4C14, RFTN2, ORAI1, ANKRD37, HILPDA, MAD2L2, FOXN3,
THBS2, PAQR4, TRIP4, P4HA2, DFFB, H4C11, MEGF10, NUDT5, B3GAT1, SAP25, CLK3, SART1, PIM3, LYG1, PSPH, NXF1, EIF5AL1, RRAGD, SALL1, M6PR, SGSM3, CEBPA, LGI3, PLAC8, PAXX,
CFD, MT2A, ZNF324, YPEL4, PDGFRB, TMEM140, RNF220, ITPKB, WDSUB1, PTMS, STXBP6, STARD3, SMC3, GPR146, CES4A, ANKZF1, MRPL48, CD22, CEP295, LDB1, SLCO3A1, NCOA6, SQSTM1, THOC2, MRPL18,
GKAP1, OR7A10, RASSF1, SSRP1, SLC45A3, PLOD3, CD37, KNOP1, PLXNB2, DNAJB6, SLC46A3, SLF2, CHST6, CKMT2, ATG16L2, GALNT18, KAT6A, SLC27A1, NFKBIA, NR2E1, ST18, PARVG, FAM53B, SEC14L5, SLC5A3,
FLT1, CA2, CA11, CORO2B, PEX5, ACBD5, PYROXD2, ANG, DYNLT1, HECA, HVCN1, INTS8, CLN3, RNF144A, RSAD1, ZNF557, CDC34, FBXL4, COMT, TCIRG1, KIF1A, CDK18, HMG20B, USP54, SYNM,
CEBPB, IGSF21, CALCOCO1, CNTN2, NUPR1, UCKL1, SCCPDH, H2AX, NAA60, BOK, POLR2F, AKR1C4, RPS19BP1, CST3, INPPL1, SPEN, NOP2, RNF145, TMEM98, FRYL, RNF130, RELN, EPC2, TM4SF1, CHKA,
BIN1, MIGA2, H4C9, TNFRSF10D

Study: PMC4149353
